Human alphaherpesvirus 1 DNA replication origin-binding helicase (gene: UL9)
Homo sapiens, Enrichr library Virus-Host PPI P-HIPSTer 2020

Set type: human proteins that interact, or are predicted to interact, with a virus or viral protein
Resource: http://phipster.org/

Genes (58):
ABCB11, ABCC5, EP300, HSPA4, YWHAH, YWHAG, STAT1, NUP214, STX2, DDX3X, ELAVL1, MAGOH, RB1, TP53, DDX42, CSNK2A1, EIF4A3, MSH2, SFN, BRCA1, HSPA8, YWHAB, DDX21, DDX18, UBD,
APP, ABCC10, RAD23B, SRC, HDAC1, DNAL4, DYNLL2, PTK2B, ABCB8, PAICS, YWHAQ, YWHAZ, ARRB2, ESR1, ABCC4, DDX5, BAG3, ATM, EIF4A1, DDX23, UBC, EIF4G3, YWHAE, PTK2, CTNNB1,
RBL1, DYNLL1, GRB2, ABCC8, ABCB4, ABCC12, VCP, STAT3
